Organism: Rattus norvegicus
Source: Gene Ontology annotations
Aspect: biological process
Evidence codes: ISO sequence orthology

Genes annotated directly (3):
- Clcn2 (chloride voltage-gated channel 2): acts upstream of or within, ISO
- Muc19 (mucin 19, oligomeric): acts upstream of or within, ISO
- Nfib (nuclear factor I/B): acts upstream of or within, ISO

Further genes annotated to more specific terms (2):
- Xbp1 (X-box binding protein 1)
- Ctnnd1 (catenin delta 1)

GO term: cell differentiation involved in salivary gland development
The process in which a relatively unspecialized cell acquires specialized structural and/or functional features that characterize the cells of the salivary gland.
Identifier: GO:0060689
Parent terms: is a cell differentiation; part of salivary gland development
Child terms with annotated genes: epithelial cell differentiation involved in salivary gland development (2)
